GO term: transcription corepressor binding
Species: Bos taurus
Database: Gene Ontology annotations
Description: Binding to a transcription corepressor, a protein involved in negative regulation of transcription via protein-protein interactions with transcription factors and other proteins that negatively regulate transcription. Transcription corepressors do not bind DNA directly, but rather mediate protein-protein interactions between repressing transcription factors and the basal transcription machinery.
Identifier: GO:0001222
Parent terms: is a transcription coregulator binding
Aspect: molecular function
Evidence codes: IBA biological aspect of ancestor; IEA electronic annotation; IPI physical interaction; ISS sequence or structural similarity

Genes annotated directly (4):
- NR1D1 (nuclear receptor subfamily 1 group D member 1): enables, ISS
- NR5A1 (nuclear receptor subfamily 5 group A member 1): enables, IPI with UniProtKB:Q96CK0 PMID:12920234
- PER1 (period circadian regulator 1): enables, IBA
- PER2 (period circadian regulator 2): enables, IBA

Genes annotated directly: enables, IEA (19):
- STK36 (serine/threonine kinase 36)
- ESR1 (estrogen receptor 1)
- ELOC (elongin C)
- NEK6 (NIMA related kinase 6)
- PHF12 (PHD finger protein 12)
- HDAC6 (histone deacetylase 6)
- EED (embryonic ectoderm development)
- CNOT2 (CCR4-NOT transcription complex subunit 2)
- LEF1 (lymphoid enhancer binding factor 1)
- HIF1A (hypoxia inducible factor 1 subunit alpha)
- HDAC5 (histone deacetylase 5)
- EHMT1 (euchromatic histone lysine methyltransferase 1)
- PHF1 (PHD finger protein 1)
- SIX3 (SIX homeobox 3)
- SMAD3 (SMAD family member 3)
- PBX1 (PBX homeobox 1)
- ETS1 (ETS proto-oncogene 1, transcription factor)
- HDAC1 (histone deacetylase 1)
- HDAC3 (histone deacetylase 3)
